respiratory metabolism: increased rate
Saccharomyces cerevisiae S288C, Saccharomyces Genome Database phenotype annotations

Growth with energy derived from respiration; growth on a non-fermentable carbon source. Examples of non-fermentable carbon sources include glycerol, ethanol, and lactate.

Child terms with annotated genes: respiratory metabolism: increased rate (ethanol) (1); respiratory metabolism: increased rate (galactose) (1); respiratory metabolism: increased rate (glucose) (3)

Genes whose perturbation gives this phenotype (6):
- SIT4 (type 2A-related serine/threonine-protein phosphatase SIT4): null, classical genetics, SC-glucose | post-diauxic shift PMID:28988886
- TPM1 (tropomyosin TPM1): null, classical genetics, increase in the basal oxygen consumption rate in he null mutant compared to wt, assayed using the Se PMID:42341033
- TAZ1 (lysophosphatidylcholine acyltransferase): null, classical genetics, significant elevation in the pre-incubation basal oxygen consumption rate compared to wt, assayed us PMID:39236875
- ADH1 (alcohol dehydrogenase ADH1): overexpression, classical genetics PMID:17975074
- CDC55 (protein phosphatase 2A regulatory subunit CDC55): null, classical genetics, SC-glucose | post-diauxic shift PMID:28988886
- CDC5 (polo kinase CDC5): overexpression, classical genetics, significant increase in the respiratory rate determined by measuring the oxygen consumption rate PMID:36030696

Further genes annotated to more specific terms (3):
GRR1, HXK2, REG1
